# Somnolence

Organism: Homo sapiens
Source: DisGeNET, all sources
Class: Mental or Behavioral Dysfunction

Score 0.1 to 0.3 (30):
PDE4D, ATP1A2, KIF1A, CACNA1A, CHRNA1, CHRNB1, CHRND, CHRNE, COL13A1, FBP1, HNF4A, KCNJ11, LRP4, MUSK, PTS, RAPSN, SCN4A, SPR, ABCC8, HNF1A, THRA, UCP2, ZNHIT3, SLC25A13, SLC13A3,
SLC19A3, NAGS, AK9, DOK7, AGRN

Score below 0.1, mostly text-mined (57):
HCRT, CPAP, PER3, HLA-DQB1, REM1, COMT, IL6, MAP6, APOE, CYBA, PSG5, CLOCK, LRRK2, B2M, BDNF, CHAD, CRP, CYBB, DRD2, DRD4, F2, F3, GPT, HCRTR2, HLA-DQA1,
HLA-DRB1, CXCL10, LTBP3, MAOA, SMCP, MYH6, NCF2, OPRM1, OTC, ABCB1, PRL, TSPAN31, SLC6A3, TNF, TPO, TST, WAS, PER2, BAG3, ABCB6, NCOA6, ZDHHC2, NANS, MOCOS, ZC4H2,
RBPJP4, CD200R1, ZFPM1, RLS1, COPD, NPSR1, NPS

UMLS: C2830004
